# leukotriene metabolic process

Organism: Xenopus tropicalis
Source: Gene Ontology annotations
Aspect: biological process
Evidence codes: IEA electronic annotation

The chemical reactions and pathways involving leukotriene, a pharmacologically active substance derived from a polyunsaturated fatty acid, such as arachidonic acid.

Genes annotated directly: acts upstream of or within, IEA (7):
- mgst2 (microsomal glutathione S-transferase 2)
- mgst3 (microsomal glutathione S-transferase 3)
- ltc4s (leukotriene C4 synthase, gene 1)
- LOC100127860 (uncharacterized LOC100127860)
- alox5ap (arachidonate 5-lipoxygenase activating protein)
- ltc4s.2 (leukotriene C4 synthase, gene 2)
- XB5796436 (provisional ortholog of microsomal glutathione S-transferase 3)

Further genes annotated to more specific terms (2):
- ggt5 (gamma-glutamyltransferase 5)
- lta4h (leukotriene A4 hydrolase)

Identifier: GO:0006691
Synonyms: leukotriene metabolism
Parent terms: is a icosanoid metabolic process
Child terms with annotated genes: leukotriene biosynthetic process (7)
